Organism: Homo sapiens
Source: Harmonizome dataset HMDB Metabolites of Enzymes
Set type: metabolite
Association: protein-metabolite associations by manual literature curation
Measurement: association by literature curation

Genes (34):
- SLC27A1 (solute carrier family 27 member 1)
- APOA1 (apolipoprotein A1)
- CPT1A (carnitine palmitoyltransferase 1A)
- CEL (carboxyl ester lipase)
- PNPLA4 (patatin like domain 4, phospholipase and triacylglycerol lipase)
- PNPLA3 (patatin like domain 3, 1-acylglycerol-3-phosphate O-acyltransferase)
- LPL (lipoprotein lipase)
- DGAT2 (diacylglycerol O-acyltransferase 2)
- MGLL (monoglyceride lipase)
- LIPC (lipase C, hepatic type)
- LIPG (lipase G, endothelial type)
- CES1 (carboxylesterase 1)
- MOGAT3 (monoacylglycerol O-acyltransferase 3)
- PNLIP (pancreatic lipase)
- P4HB (prolyl 4-hydroxylase subunit beta)
- LIPA (lipase A, lysosomal acid type)
- PLB1 (phospholipase B1)
- PNLIPRP1 (pancreatic lipase related protein 1)
- CPT1B (carnitine palmitoyltransferase 1B)
- CPT2 (carnitine palmitoyltransferase 2)
- APOB (apolipoprotein B)
- APOC3 (apolipoprotein C3)
- LIPF (lipase F, gastric type)
- MOGAT2 (monoacylglycerol O-acyltransferase 2)
- CD36 (CD36 molecule (CD36 blood group))
- APOA5 (apolipoprotein A5)
- CETP (cholesteryl ester transfer protein)
- APOA4 (apolipoprotein A4)
- MTTP (microsomal triglyceride transfer protein)
- PNLIPRP2 (pancreatic lipase related protein 2 (gene/pseudogene))
- LIPE (lipase E, hormone sensitive type)
- DGAT1 (diacylglycerol O-acyltransferase 1)
- MOGAT1 (monoacylglycerol O-acyltransferase 1)
- APOE (apolipoprotein E)

Gene set: TG(22:4(7Z,10Z,13Z,16Z)/16:0/22:5(4Z,7Z,10Z,13Z,16Z))
Link: http://www.hmdb.ca/metabolites/HMDB54659
